quinidine
Homo sapiens, Harmonizome dataset Guide to Pharmacology Chemical Ligands of Receptors

A cinchona alkaloid consisting of cinchonine with the hydrogen at the 6-position of the quinoline ring substituted by methoxy. (Chemical Entities of Biological Interest Ontology, CHEBI_28593)

Link: http://www.guidetopharmacology.org/GRAC/LigandDisplayForward?ligandId=2342
Set type: ligand (chemical)
Association: receptor-ligand (chemical) associations by expert curation
Measurement: association by literature curation

Genes (10):
KCNA4 KCNA5 KCNA7 KCND2 KCNH1 KCNH5 KCNT1 KCNT2 SCN5A SLC29A4
